Organism: Caenorhabditis elegans
Source: WormBase phenotype annotations

Genes whose perturbation gives this phenotype (46):
- unc-31 (Calcium-dependent secretion activator): (allele) WBPaper00030754
- nnt-1 (NAD(P) transhydrogenase, mitochondrial): (allele) WBPaper00025185
- zen-4 (Kinesin-like protein): (RNAi) WBPaper00032405
- tax-4 (Cyclic nucleotide-gated channel): (allele) WBPaper00003955
- glp-1 (glp-1/Notch intracellular domain): (allele) WBPaper00033205
- unc-2 (Voltage-dependent calcium channel type A subunit alpha-1): (allele) WBPaper00003955
- prp-40 (Pre-mRNA-processing factor 40 homolog B;WW domain-containing protein ZK1098.1): (RNAi) WBPaper00005747
- sex-1 (Steroid hormone receptor family member cnr14): (allele) WBPaper00031121
- larp-1 (La-related protein 1): (allele) WBPaper00031914
- ama-1 (DNA-directed RNA polymerase II subunit RPB1): (RNAi) WBPaper00004890
- odr-3 (Guanine nucleotide-binding protein alpha-17 subunit): (allele) WBPaper00003955
- lin-61 (Protein lin-61): (allele) WBPaper00038257
- aspm-1 (Calponin-homology (CH) domain-containing protein): (RNAi) WBPaper00032910
- mig-6 (Papilin): (allele) WBPaper00033006
- sut-1 (SUppressor of Tau pathology): (allele) WBPaper00030773
- lin-10 (Protein lin-10): (allele) WBPaper00003566
- sma-9 (Transcription factor sma-9): (allele) WBPaper00036106
- pat-3 (Integrin beta pat-3): (allele) WBPaper00001894
- plc-4 (Phosphoinositide phospholipase C): (allele) WB:WBVar00250512
- fem-1 (Sex-determining protein fem-1): (allele) WBPaper00040337
- taf-9 (Transcription initiation factor TFIID subunit 9): (RNAi) WBPaper00004890
- R05G6.18 (ncRNA): (allele) WB:WBVar00250512
- let-60 (Ras protein let-60): (allele) WBPaper00003955
- unc-52 (Basement membrane proteoglycan;Basement membrane-specific heparan sulfate proteoglycan core protein;Ig-like domain-containing protein): (RNAi) WBPaper00027713
- daf-18 (Phosphatidylinositol 3,4,5-trisphosphate 3-phosphatase and dual-specificity protein phosphatase daf-18): (allele) WBPaper00035407
- mig-14 (Protein wntless homolog): (allele) WBPaper00002582
- tax-2 (Cyclic nucleotide-binding domain-containing protein): (allele) WBPaper00003955
- hcf-1 (Host cell factor homolog hcf-1): (allele) WBPaper00032232
- ceh-39 (Homeobox protein ceh-39): (allele) WBPaper00030931
- rack-1 (Small ribosomal subunit protein RACK1): (RNAi) WBPaper00034709
- egl-20 (Protein Wnt): (allele) WBPaper00002582
- pisy-1 (CDP-diacylglycerol--inositol 3-phosphatidyltransferase): (allele) WB:WBVar00251094
- tlk-1 (Protein kinase domain-containing protein;Serine/threonine-protein kinase tousled-like 1): (RNAi) WBPaper00006181
- taf-4 (Transcription initiation factor TFIID subunit 4): (RNAi) WBPaper00004890
- ing-3 (Inhibitor of growth protein): (allele) WBPaper00032356
- hlh-3 (Helix-loop-helix protein 3): (allele) WBPaper00031977
- trpp-3 (Trafficking protein particle complex subunit 3 homolog): (RNAi) WBPaper00005747
- glo-1 (Ras-related protein Rab): (allele) WBPaper00025094
- cki-2 (Cyclin-dependent kinase inhibitor domain-containing protein): (allele) WBPaper00040043
- apr-1 (Adenomatous polyposis coli protein;Adenomatous polyposis coli protein-related protein 1): (allele) WBPaper00003991
- hif-1 (Hypoxia-inducible factor 1;PAS domain-containing protein): (allele) WBPaper00035435
- par-1 (Serine/threonine-protein kinase par-1): (allele) WBPaper00040201
- taf-5 (Transcription initiation factor TFIID subunit 5): (RNAi) WBPaper00005725
- unc-85 (putative histone chaperone asf-1): (allele) WBPaper00031891
- taf-10 (Transcription initiation factor TFIID subunit 10): (RNAi) WBPaper00004890
- mel-26 (Protein maternal effect lethal 26;Protein roadkill): (allele) WBPaper00033119

Phenotype: protein expression absent
Animals fail to express a given protein or class of proteins.
Identifier: WBPhenotype:0001410
Parent terms: is a protein expression reduced
